microRNA set: mir-328
Organism: Homo sapiens
Source: miEAA, miRBase Family precursor

microRNAs (1):
- hsa-mir-328
